# H3K9me3_Brain Hippocampus Middle

Organism: Homo sapiens
Source: Harmonizome dataset Roadmap Epigenomics Histone Modification Site Profiles
Set type: histone modification site profile
Association: gene-histone modification site profile associations by modification of histone near gene in cell or tissue
Measurement: histone DNA-binding by ChIP-seq

Genes (85):
- AKR1D1 (aldo-keto reductase family 1 member D1)
- APRG1 (APRG1 tumor suppressor candidate)
- ARHGAP39 (Rho GTPase activating protein 39)
- ASB18 (ankyrin repeat and SOCS box containing 18)
- BMP15 (bone morphogenetic protein 15)
- CDKN2A-AS1 (CDKN2A antisense RNA 1)
- CHODL (chondrolectin)
- CWH43 (cell wall biogenesis 43 C-terminal homolog)
- DIO2 (iodothyronine deiodinase 2)
- DOCK2 (dedicator of cytokinesis 2)
- DSC3 (desmocollin 3)
- FCAR (Fc alpha receptor)
- FLG2 (filaggrin 2)
- FRG1 (FSHD region gene 1)
- H3C6 (H3 clustered histone 6)
- HOXA2 (homeobox A2)
- HOXD10 (homeobox D10)
- HSP90AA4P (heat shock protein 90 alpha family class A member 4, pseudogene)
- IDH3G (isocitrate dehydrogenase (NAD(+)) 3 non-catalytic subunit gamma)
- IL1RAPL2 (interleukin 1 receptor accessory protein like 2)
- IL36B (interleukin 36 beta)
- KIR3DL3 (killer cell immunoglobulin like receptor, three Ig domains and long cytoplasmic tail 3)
- KLF14 (KLF transcription factor 14)
- KRTAP10-8 (keratin associated protein 10-8)
- KRTAP19-2 (keratin associated protein 19-2)
- KRTAP4-6 (keratin associated protein 4-6)
- KRTAP6-1 (keratin associated protein 6-1)
- KRTAP7-1 (keratin associated protein 7-1)
- LHX8 (LIM homeobox 8)
- LINC00051 (long independently transcribed non-coding RNA 51)
- LINC00442 (long independently transcribed non-coding RNA 442)
- LOC285593
- LOC285692
- LVRN (laeverin)
- MAGEC3 (MAGE family member C3)
- MAGT1 (magnesium transporter 1)
- MIR362 (microRNA 362)
- MIR3689C (microRNA 3689c)
- MIR4291 (microRNA 4291)
- MIR433 (microRNA 433)
- MIR500A (microRNA 500a)
- MIR525 (microRNA 525)
- MIR526B (microRNA 526b)
- MIR655 (microRNA 655)
- MIR767 (microRNA 767)
- MRS2P2 (MRS2 pseudogene 2)
- MTRNR2L1 (MT-RNR2 like 1 (pseudogene))
- NKX6-1 (NK6 homeobox 1)
- OR10H3 (olfactory receptor family 10 subfamily H member 3)
- OR10H4 (olfactory receptor family 10 subfamily H member 4)
- OR10J5 (olfactory receptor family 10 subfamily J member 5)
- OR13A1 (olfactory receptor family 13 subfamily A member 1)
- OR2AT4 (olfactory receptor family 2 subfamily AT member 4)
- OR4C6 (olfactory receptor family 4 subfamily C member 6)
- OR4K17 (olfactory receptor family 4 subfamily K member 17)
- OR5M11 (olfactory receptor family 5 subfamily M member 11)
- PCDHB1 (protocadherin beta 1)
- PCDHB17P (protocadherin beta 17 pseudogene)
- PCDHB2 (protocadherin beta 2)
- PCDHB5 (protocadherin beta 5)
- PCDHB6 (protocadherin beta 6)
- PCP4L1 (Purkinje cell protein 4 like 1)
- PRSS38 (serine protease 38)
- RANBP17 (RAN binding protein 17)
- RASEF (RAS and EF-hand domain containing)
- RIMBP2 (RIMS binding protein 2)
- ROCK1P1 (Rho associated coiled-coil containing protein kinase 1 pseudogene 1)
- SDR42E1 (short chain dehydrogenase/reductase family 42E, member 1)
- SEL1L2 (SEL1L2 adaptor subunit of SYVN1 ubiquitin ligase)
- SLC66A1LP (solute carrier family 66 member 1 like, pseudogene)
- SLFN12L (schlafen family member 12 like)
- SNORD108 (small nucleolar RNA, C/D box 108)
- SNORD115-22 (small nucleolar RNA, C/D box 115-22)
- SNORD115-42 (small nucleolar RNA, C/D box 115-42)
- SPATA31H1 (SPATA31 subfamily H member 1)
- SSR4 (signal sequence receptor subunit 4)
- TAF1L (TATA-box binding protein associated factor 1 like)
- TARM1 (T cell-interacting, activating receptor on myeloid cells 1)
- TAS2R19 (taste 2 receptor member 19)
- TSG1 (tumor suppressor TSG1)
- TUBA3C (tubulin alpha 3c)
- VAC14 (VAC14 component of PIKFYVE complex)
- XCR1 (X-C motif chemokine receptor 1)
- ZCWPW2 (zinc finger CW-type and PWWP domain containing 2)
- ZNF416 (zinc finger protein 416)
